# LINC02222

Organism: Homo sapiens
Source: Enrichr library lncHUB lncRNA Co-Expression
Set type: genes whose expression correlates most with the named gene across public RNA-seq samples
Resource: https://amp.pharm.mssm.edu/lnchub/

Genes (100):
CYP2U1, H1-10, TMEM131L, TRAF3IP3, CD1E, UBASH3A, IL7R, ADA, STMN1, SH3TC1, DNTT, E2F2, THEMIS, GRAP2, ITK, PRKCQ, ADAMTS17, TFDP2, HDAC7, SEPTIN6, HMGB2, SASH3, PVRIG, CEP128, ITGA5,
TBC1D10C, SH2D1A, PTPN2, DGKA, TBATA, FBXL12, ARPP21, TMIGD2, ATP6AP1L, OR2Y1, PTCRA, RHOH, MTA3, CTSV, NFATC3, PAFAH2, C17orf67, CD1C, ACAP1, OR10K1, BCL11B, CD1D, SEPTIN1, RNASEH2B, CD2,
SLAMF1, OR6C74, CD7, CARMIL2, SIT1, LEF1, CD1A, BMF, APBB1IP, BHLHE23, NEIL3, CD8B, TTC24, CD247, TRAT1, CD1B, ZAP70, RCSD1, C12orf42, PSMB11, CD8B2, OR10T2, CBFA2T3, CAMK4, CD3E,
MZB1, SLA, CD3G, ELOVL4, TCF7, SATB1, GMFG, CD8A, MTRFR, LCK, TESPA1, CD4, CCR9, PITPNM2, UHRF1, PITHD1, ARL5C, CD3D, CD99, SMPD3, RAG2, OR10R2, CDKN2D, RAG1, LAT
